# ARID3C (AT-rich interaction domain 3C)

Organism: Homo sapiens
Source: ChEA3 tissue library, colon
Content: genes co-expressed with the factor in samples of this tissue

Co-expressed genes (300):
CAMK2N2, CBX8, CD164L2, EPOP, LHB, CPOX, PTPRU, CDCA4, ELOVL3, CAMSAP1, CCNB3, FAM241B, IMPDH2, MEX3D, PAK6, NPM3, RP11-5P18.10, RTN4R, JAG2, HABP4, PTK7, DUSP9, SLBP, PFKM, MAD2L2,
EEF2, CBX2, UNC5A, RGS9BP, SRRM3, USH1G, ABCF2, FOXK2, CGB7, UHRF1, RRP1B, SLC39A6, ULBP3, C19orf81, NAB2, ACTG1, CTB-60B18.10, RP11-155G14.5, CCT6A, PRDX1, AIF1L, RP11-723O4.6, RPA1, FDXR, ELAC2,
KIF2C, RPL38P4, NCAPG2, KCNJ11, PBK, DHX30, DMKN, WDHD1, PSMC1, TP73, CBARP, SAPCD2, PRPF4, TRAP1, AHSA1, MAP6D1, SUPT16H, DDX21, PACC1, RPL22L1, SLC4A3, BIRC5, PWP2, CCNE1, ADGRB2,
HESX1, MAFA, METAP2, POLR3H, GPC1, NCAPD3, SOCS7, RRN3, MSH2, DBIL5P, STMN1, WRAP73, CBFB, WIPI2, BAIAP2, PARP1, TRIM37, SMARCD3, STIP1, SMKR1, ZNF286A, RNF187, CDH3, DHX37, MCM2,
FOXD4, CASTOR2, ILF2, DLGAP5, WDCP, PHF13, RFC1, RP11-496I2.5, RP11-411B10.8, EIF4A3, ZIC2, TXNRD3, KDM1A, TRIP6, ANXA1, FAM171A2, CCNF, C1QL4, UNC45A, FAM131C, LRRC8E, NOC2L, AC000095.9, PCGF6, PFN2,
PPM1J, MATCAP2, RPL32P29, NXPH4, CR392000.1, PHKA1, ATP6V1E2, PALS2, GJA3, C4orf46, LMNB2, LRP3, DNAJC9, HEXIM2, EIF2S1, ERCC3, STOX1, GTF2IP5, RUVBL2, LRP8, PARP2, NCAPD2, ALKBH2, C1QL1, AK3P3,
POLR2B, MSTN, SNW1, CCT2, PRC1, PAX9, TCF19, CEP85, KIF11, DNAJC6, WDR5, KREMEN2, CDK2, S100A5, ANLN, RRM1, ALKBH5, DNA2, ADGRL1, NOC3L, ARHGEF4, CSPG5, UBE2O, ULBP1, UBE3C,
BAZ1B, MCM3, CCT4, ZNF367, POLR2C, POMGNT2, ERH, XPO5, VARS2, RBBP8, CDCA2, TNPO3, MCM4, CCDC187, RFC2, SMIM45, MCM6, CTR9, AD000091.3, FOXD4L1, NCAPG, UBR7, PPP2R5D, EZH2, CLSPN,
NUSAP1, NOP14, PPAT, CDCA7L, TMIE, BUB1, CD109, KLK7, MCIDAS, RPA2, PGAM5, OTX1, UTP18, PRDM12, RACGAP1, PFKP, RIOK1, RPSA, NME1, ERCC6L, CENPA, ZBTB46, LYG1, QSOX2, BAMBI,
CCT7, SAE1, MRM2, RPL4, DEPDC1B, NEIL2, THOP1, TMEM52, RPS19, CBX6, FAM53A, CKAP5, RNF224, TAFA3, CCT8, PTDSS1, VPS37D, GRHL3, ENTR1, POLR1B, C1orf216, GXYLT1P3, TCAF1, ATP5MF-PTCD1, PPM1G,
SLC3A2, EXO1, EIF4H, NUP133, MTA1, CAD, BUB1B, MSX2, RP11-667F9.1, POLR1E, COPRS, CHAF1A, DNMT1, EIF3D, UNG, NMU, RCBTB1, FGFRL1, CDC6, CPNE7, DISP3, RPL12, TSSK5P, TBCD, ERCC2,
PITHD1, ADNP2, KCNB2, ZMYND19, BUD23, MAK16, ZNF204P, HOXC13, TRMT112, ST13, NF2, APMAP, NOB1, SLC4A11, EEF1G, ZNF48, EXOSC9, ASIC1, ALKBH4, BRF1, FSCN1, CLPSL2, RAET1K, C2CD4C, NUP188
